ZNF493 (zinc finger protein 493)
Homo sapiens, ChEA3, GTEx co-expression library

Content: the 300 genes whose expression follows the factor's most closely across GTEx samples

Co-expressed genes (300):
CROCCP3, LINC01772, LUC7L3, ZNF248, HECTD4, SYNE1, ZNF793, TRMT9B, C2CD5, WSCD2, ZNF549, ZNF781, EML5, MTCL2, PRRT2, CLK4, CNPY1, KLHL3, ZNF767P, TMEM120B, BRICD5, TRIM52, STXBP5L, ANKS6, MIR124-1HG,
CCDC175, ZNF337, ZNF528, ZNF382, MTCL1, ZIC5, TRANK1, ZIC4, ZIC3, ALS2, KCNK9, SHF, MMP24, VSX1, MATCAP1, BARHL2, TRIM67, SPIN3, PPFIA4, SLC35F4, CACNA1A, TLE2, MORN1, XKR7, CAMKK2,
CHN2, GABRA6, RPAP2, DFFB, CBLN1, GRIN2C, CAPRIN2, EN2, STARD4-AS1, PKD1, MYT1, LINC00304, GRM4, CAMK4, TMEM145, ADAM22, KCNC1, FGF17, PCDHA2, TMC2, PPIP5K1, TMEM266, ZNF780B, SRRM4, RBM4B,
AKAIN1, NEUROD1, STRC, POGZ, ETV1, SRRM3, PCLO, UBAP1L, TMEM178A, ZNF540, ARVCF, MKRN7P, SNRNP70, CRTAM, C20orf204, ZNF702P, PNISR, ZIC2, MAPK8IP3, PAX6, GRM1, SYT2, MAP3K12, PRR35, GPRASP1,
PRKCZ-AS1, KCNAB3, GRIK2, CLVS2, CBLN3, ZP2, MDGA1, ZFYVE28, RGS11, NREP, ENO2, GOLGA8A, ZNF521, UNCX, PCDHA8, SCN2A, ZNF605, ZNF37BP, ZNF334, NPTX1, VWC2, OSGEP, ANKRD6, MTERF4, GABRD,
MCF2L, BARHL1, CERS5, ADAM20P1, TIAM1, MICAL2, ADAM11, ZNF30, KIAA0087, TRIM3, ZNF182, TUBGCP6, ZSCAN26, DISP2, MICAL3, CNTN6, KCND2, LINC02054, CKMT1B, TPCN1, FSTL5, ZIC1, FAT2, ARHGEF33, GPR137C,
DAB2IP, TLX3, NRXN3, ABLIM1, ZSCAN30, TRIM9, SLC8A2, ZNF157, RNF112, OTX2, TFAP2E, ZNF785, TSC1, RBFOX2, FGF3, CCNP, LDLRAP1, MRNIP, ZBTB46, TAS2R4, ZNF418, ACAP3, PPP1R3E, MAMDC4, GLCE,
RBFOX3, CALN1, AMER3, PHEX-AS1, PCDHGC4, FRMPD3, UNC80, LINC02010, KCTD6, MEGF11, ZBED8, RBFADN, NDUFA6-DT, MAB21L1, NRXN2, RELN, MCM3AP-AS1, RAD51-AS1, ZBTB18, GRIPAP1, LCN8, COL27A1, SLC6A7, RNF144A, DIRAS2,
L3MBTL1, SKOR1, SHISA8, RUFY2, SLC2A11, LZTS3, KCTD2, SYT4, KDM4C, PLEKHD1, SFI1, ZNF175, TAS2R14, ZNF862, MADD, STXBP1, GALNT9, PPM1H, KMT2A, OR1F1, DTX3, RAB37, LINC02145, RIC3, PAK5,
KCNA1, ZNF133, PTPN4, NEUROD2, OIP5-AS1, ZNF37A, PAXIP1, CA10, KIAA1614, RIT2, PSD3, LRRC74BNL, ZNF285, BICD1, ANK3, COL13A1, ZNF732, CDH22, KRTAP5-AS1, LINC01089, SPTBN4, CARMIL3, DGCR5, CHD7, PCDHA11,
TMEM132E, VN1R1, SMG1P7, SH3GL2, PTPRR, SYNGR1, NINL, SSPOP, SRGAP3, CELSR3, PKIB, SMCR5, CADPS2, CRTC1, PCDHA5, VPS53, CACNG2, NISCH, USP45, ZNF519, NEIL1, NSD3, TNFRSF25, HINFP, EPM2AIP1,
SLC22A31, HID1, LAS1L, GACAT2, FAM131C, MUTYH, SLC25A27, SEC31B, ING5, GPR83, YPEL4, PRANCR, FGF9, TMEM151B, PLK5, ZNF776, L1CAM, SALL2, GRAMD1B, NRG4, ABCC10, RTL5, ZBTB41, GNB5, RASGEF1C
